Gene list: KDM4B
Species: Homo sapiens
Database: Enrichr library BioPlex 2017
Set type: proteins that physically interact with the named protein or belong to its complex
Resource: http://bioplex.hms.harvard.edu/

Genes (12):
- CCDC85C (coiled-coil domain containing 85C)
- CCT2 (chaperonin containing TCP1 subunit 2)
- CCT3 (chaperonin containing TCP1 subunit 3)
- CCT4 (chaperonin containing TCP1 subunit 4)
- CCT5 (chaperonin containing TCP1 subunit 5)
- CCT6A (chaperonin containing TCP1 subunit 6A)
- CCT6B (chaperonin containing TCP1 subunit 6B)
- CCT7 (chaperonin containing TCP1 subunit 7)
- CCT8 (chaperonin containing TCP1 subunit 8)
- KDM4A (lysine demethylase 4A)
- TCP1 (t-complex 1)
- ZNF414 (zinc finger protein 414)
